PD086321
Homo sapiens, Probes & Drugs

Targets (7):
- PRKACA (protein kinase cAMP-activated catalytic subunit alpha): biochemical pActivity 5.85
- PRKCA (protein kinase C alpha): biochemical pActivity 6.57
- PRKCB (protein kinase C beta): biochemical pActivity 6.52
- PRKCD (protein kinase C delta): biochemical pActivity 7.05
- PRKCE (protein kinase C epsilon): biochemical pActivity 6.55
- PRKCG (protein kinase C gamma): biochemical pActivity 7.22
- PRKCH (protein kinase C eta): biochemical pActivity 7.22
